# regulation of axon regeneration (GO:0048679)

Organism: Caenorhabditis elegans
Source: WormEnrichr library GO Biological Process GeneRIF Predicted zscore
Set type: genes predicted for the term from their co-expression with genes already linked to it

Genes (200):
abts-3, ace-2, acy-1, acy-3, aex-3, apa-2, atgp-1, B0198.3, bam-2, bar-1, blmp-1, bug-1, C11E4.6, C14A4.12, C34F6.10, camt-1, catp-1, cca-1, cdh-1, ceh-18, cfi-1, che-3, cla-1, clc-8, clip-1,
cst-2, dapk-1, deb-1, dep-1, dgk-1, dlk-1, dnbp-1, dre-1, dyc-1, dys-1, egl-10, egl-15, egl-19, egl-30, egl-44, egl-8, eps-8, exc-5, exc-7, F10G8.8, F13D2.1, F14B8.5, F26F12.3, F28C1.3, F32B5.7,
F33G12.6, F42C5.9, F43B10.1, F46G10.2, F54D1.6, fln-2, fmil-1, frm-3, frm-7, gap-1, gbb-1, gei-1, gfrl-1, gid-2, gon-1, H11E01.3, hda-4, hif-1, hir-1, hlb-1, hlh-30, ifo-1, inx-1, itx-1, jac-1,
jph-1, K05F1.6, K09F5.6, kcc-2, kin-1, kin-2, kin-29, kin-36, klc-2, klp-4, kpc-1, lec-3, let-805, lev-10, lim-9, lin-14, lin-17, lin-18, lin-2, lin-59, madd-2, max-1, mca-2, mef-2, mig-39,
mlk-1, mpz-1, mrp-1, mrp-2, ncr-1, ncx-2, nep-2, nep-21, nhr-1, nhr-14, nhr-3, nhr-45, nhr-88, nlg-1, nlr-1, nrx-1, pan-1, par-1, pat-12, pat-2, pde-4, pde-6, pes-4, pes-7, pitp-1,
plc-1, plx-2, pry-1, ptp-1, ptp-3, rbc-1, rga-5, rgs-6, rhgf-1, rig-1, rig-3, rig-6, rpy-1, saeg-1, sem-4, shn-1, slo-1, sma-9, soc-2, sorb-1, spc-1, spv-1, srr-4, sup-37, syd-1,
syg-1, T13H5.1, T23F2.2, T28D6.4, tag-278, tax-6, tln-1, tmc-1, tmem-24, tom-1, tpa-1, tps-1, tub-2, twk-8, uig-1, unc-10, unc-103, unc-13, unc-14, unc-16, unc-2, unc-33, unc-36, unc-43, unc-44,
unc-49, unc-53, unc-64, unc-68, unc-70, unc-73, unc-79, unc-80, unc-82, unc-83, unc-9, vab-10, vab-19, vhp-1, W03G11.4, W05F2.4, W06H8.6, wdfy-3, wdr-62, Y39G10AR.11, Y43F8C.3, Y64G10A.7, ZC190.4, zfh-2, zoo-1
